RKN
Homo sapiens, Enrichr library DepMap WG CRISPR Screens Sanger CellLines 2019

Set type: genes whose CRISPR knockout reduces the fitness of a cancer cell line
Resource: https://depmap.org/

Genes (405):
TAF2 P2RY8 KCNJ12 ZNF705G EPG5 ENDOG DERL1 BIRC2 CDC25B RRAGC CDH2 SRC CXADR RPAIN RAB10 PDSS1 PCNP CASTOR3P ALKBH3 LMO7DN RHOG CKS2 CRK PCYOX1L RAF1
TTF1 SELENOH CCDC174 PREX1 RELA PTK2 HNRNPM FTH1 UPK3BL1 CCAR1 BUD13 EIF1AY ISLR2 KLRC2 AVPR1A UBE3D MRGBP MALL NDUFB10 MLST8 EAPP APRT FBXO42 PLG RPL36AL
DDTL BHLHE41 PPRC1 KANSL1 HSD3B1 MEIOC DEFB114 POLR3D TRIM37 ZNF705D NAIP MAGED4 TENT4B CD44 LILRA6 LIN28A MOS ATP8A1 SLC25A41 DIS3 RPGRIP1L PPP2R3C C19orf53 RAPGEF6 CMC1
THUMPD2 ALG10B NOL11 PIGC MED29 ZNF143 TAF4B BTF3 VPS35 ALOX5 KRT31 SLC39A10 KIFBP TFEC RUNX2 NFRKB HGS TCEAL3 VHL POTEF PAPOLA ACSL4 DDX55 EGLN1 DYNLL1
MRPS35 ACIN1 PPP2CA MED8 RNF145 FNIP1 TRAF6 CEACAM6 ARID2 ADRM1 ATAD2 DNM1L ZNF236 ANLN AADAT TIPARP IPO7 GPR34 FBXO9 BPTF ZNF730 UBE2N IKBKG RNF168 MAP1LC3B
COX20 NELFE COP1 BZW1 COXFA4 UQCC3 PSMD8 SHOC2 TAF5 SNAP23 PGRMC2 MSTO1 SSX5 FAAP20 PRP4K RHOA ZFX HAPLN2 CSTA USP36 NOTCH2NLA PDCL3 KAT5 POLQ IL1R1
ENOX2 PARD6B BAP1 EHMT2 SNAPIN INTS12 RPL26L1 SYVN1 NDE1 SCYL3 SLC25A5 TUBG2 NUP35 DPY30 ZNF404 AP3B1 NELFA FERMT2 EEF2KMT TIMM23 RNF31 MYD88 DHCR24 MOB4 RNF103-CHMP3
LYRM2 ZNF593 LMNB1 SMG7 CDCA2 MYB INO80B FAM133B ADAMTS3 AMD1 CDCA5 EPCAM RAP1B ACOT2 BNC1 ANTXRL PABIR1 PPP1CA PAF1 PSG5 PNLDC1 JUN DROSHA IVNS1ABP TSC22D2
TBCC CCNYL1 PDCD2 ACR AK4 HOXD13 KRTAP5-3 TRIM9 POTEG GTF2IRD2 LGALS7B TLK2 IL3 JPH1 ACACA SUGT1 GON4L BRD2 RPP25L C2CD5 METTL5 GLE1 FOSL1 ANKRD65 DRD5
SACK1D B3GALNT1 RAB24 EXOC5 C12orf75 ABCA4 CDK6 PFN1 CBLN4 TDG AKAP8L LGALS9C ZNF486 LMOD1 IFT81 CTAG1B RHCE TOR1AIP2 DUSP1 SRSF6 LAMTOR2 HID1 LAMTOR1 SINHCAF YPEL5
YWHAE KCTD6 MED26 PTMA PDCD5 ITPR2 ACTR3 CAMSAP3 RICTOR CARM1 VBP1 ZNF148 CMIP BCAP29 KIF20A PPAN-P2RY11 AZGP1 PKN2 IFNL2 BORA PPIL1 TM2D2 LANCL3 SLC25A33 HS6ST1
ANKRD34B TGIF1 P2RY6 GJA1 PGAM1 SNRNP48 PDAP1 EIF3H SCARF1 NOP2 EXOC7 MIXL1 KDM5C NAA38 PRR23B ALDH9A1 FAM91A1 UBE4B KRAS NOLC1 ACTB TRIM62 BTAF1 FAM156A TRAPPC13
CHRFAM7A BCAR1 ERCC6-PGBD3 RFPL4A ZFP36L1 API5 USP8 ARL5A RRAGA TMEM273 MRPL45 NACA ZFAND1 PANX1 EXTL3 ZNF559 BRI3 ITGAV ZNF431 GAREM1 CITED2 NUMA1 TAAR1 ZC3H13 HSPE1-MOB4
TRAF2 RBL1 BMPR1A NFYA ARPC3 PSMB11 APBA1 ELAVL1 CFLAR POFUT4 MYL12A VPS13D PRDM10 KLF10 PIK3CA NOC4L FLCN RPS4Y1 NPHP3 SCG5 CSNK2A3 AASS RFC1 KIF2B COX19
ETFRF1 ING3 TMEM258 KCNJ14 VPS26A METAP1 PLEKHA5 EIF4G1 ACVR1B PRRC2A ADGRB2 KCNJ9 DDX51 TUBB4B SCAF1 SCAP CADM4 DNAJC4 PTPN1 MYRF GPX4 HCN2 SRP72 BCAR3 TMEM127
ST14 ANXA8L1 RILP ARHGAP11A KRTAP4-8 OSTC RPS6KA2 DDX3X DDX11 CPSF4 HNRNPA1L2 PARL NUP42 HOXA6 ACTR1A POLR2M CRYGD PABPC1L2B KRTAP4-6 AMACR CELSR2 MAP3K7 SMARCC2 WNK1 PTMS
PSG2 NCKAP5L CTAGE9 ZSWIM4 ERI1
